Organism: Homo sapiens
Source: Rat Genome Database disease ontology annotations
Evidence codes: IAGP association of genotype and phenotype

Genes annotated directly (1):
- NAGLU (N-acetyl-alpha-glucosaminidase): IAGP from OMIM; IAGP from ClinVar PMID:10094189; IAGP from ClinVar PMID:11153910; 18 more

Disease: Charcot-Marie-Tooth disease axonal type 2V
A Charcot-Marie-Tooth disease type 2 that has material basis in heterozygous mutation in the NAGLU gene on chromosome 17q21.
Identifier: DOID:0110178
Synonyms: autosomal dominant Charcot-Marie-Tooth disease type 2V; CHARCOT-MARIE-TOOTH DISEASE, AXONAL, AUTOSOMAL DOMINANT, TYPE 2V; Charcot-Marie-Tooth disease type 2V; Charcot-Marie-Tooth neuropathy, type 2V; CMT2V
Parent terms: is a Charcot-Marie-Tooth disease type 2; is a autosomal dominant disease
